alanine transport
Gallus gallus, Gene Ontology annotations

The directed movement of alanine, 2-aminopropanoic acid, into, out of or within a cell, or between cells, by means of some agent such as a transporter or pore.

Identifier: GO:0032328
Parent terms: is a neutral amino acid transport; is a carboxylic acid transport; is a nitrogen compound transport
Child terms with annotated genes: L-alanine transport (3); D-alanine transmembrane transport (1)
Aspect: biological process
Evidence codes: IBA biological aspect of ancestor; IEA electronic annotation; ISS sequence or structural similarity

Genes annotated directly (5):
- SLC38A2 (solute carrier family 38 member 2): involved in, ISS
- SLC6A14 (solute carrier family 6 member 14): involved in, IEA
- SLC6A17 (solute carrier family 6 member 17): involved in, IBA
- SLC6A6 (solute carrier family 6 member 6): involved in, IEA
- SLC7A5 (solute carrier family 7 member 5): involved in, IEA

Further genes annotated to more specific terms (4):
SLC38A4, SLC36A4, SLC1A4, SLC7A10
